Organism: Schizosaccharomyces pombe
Source: Gene Ontology annotations
Aspect: molecular function
Evidence codes: IBA biological aspect of ancestor; IDA direct assay; IEA electronic annotation

Genes annotated directly (5):
- ceo2 (inorganic diphosphatase): enables, IEA; IBA
- duf89 (cobalt/nickel-dependent phosphatase): enables, IDA (part of intracellular phosphate ion homeostasis) PMID:35314193; IEA
- duf8901 (cobalt/nickel-dependent phosphatase): enables, IDA (part of intracellular phosphate ion homeostasis) PMID:35314193; IEA
- ipp1 (inorganic pyrophosphatase): enables, IEA; IBA
- siw14 (inositol pyrophosphatase Siw14): enables, IDA PMID:37772819

GO term: inorganic diphosphate phosphatase activity
Catalysis of the reaction: diphosphate + H2O = H+ + 2 phosphate.
Identifier: GO:0004427
Synonyms: inorganic diphosphatase activity
Parent terms: is a pyrophosphatase activity
